Gene set: Abnormal Vertebral Artery Morphology MP:0011513
Species: Mus musculus
Database: Enrichr library MGI Mammalian Phenotype Level 4 2024
Set type: genes associated with a phenotype
Resource: http://www.informatics.jax.org/

Genes (10):
Prmt7, Tcf7l2, Smpd4, Atp11a, Tulp4, Hoxd3, Rala, Adamts3, Dmxl2, Zmynd11
